Organism: Homo sapiens
Source: DSigDB
Evidence: text mining of abstracts

Genes named with it (59):
- ABCA1 (ATP binding cassette subfamily A member 1): PMID 23026374, 21236293, 22895704, 22003224, 23197645
- ACIN1 (apoptotic chromatin condensation inducer 1): PMID 24464759, 20888871, 22627196, 24768642, 21982805, 21534957
- ADCY8 (adenylate cyclase 8): PMID 20097777, 20599386, 21598037, 20562901, 24626197, 24491633
- APLN (apelin): PMID 21291936, 22728209, 20849897, 24503117, 22732665, 23131543
- APLNR (apelin receptor): PMID 21291936, 20849897, 22732665, 23360367, 23360367
- ATP8A2 (ATPase phospholipid transporting 8A2): PMID 23645463, 21160033, 21112199, 23276784, 23028840, 22830928
- AURKB (aurora kinase B): PMID 20438769, 22771829, 22647273, 23827651, 21525276, 20189644
- BDNF-AS (BDNF antisense RNA): PMID 24527041, 23045190, 22790874, 22198556, 22198556, 24055683
- CACNA1S (calcium voltage-gated channel subunit alpha1 S): PMID 23524089, 22472107, 20661350, 20605582, 20605582
- CALCA (calcitonin related polypeptide alpha): PMID 20659434, 23792038, 23389998, 24824948, 24662320
- CASP3 (caspase 3): PMID 20448357, 23936592, 25072277, 22210043, 20508187, 22388653
- CCK (cholecystokinin): PMID 21277984, 20931328, 22682150, 22848639, 22541480, 20214921
- CDT1 (chromatin licensing and DNA replication factor 1): PMID 19530072, 19530072, 24915880, 24915880, 19887017, 19887017
- CNR1 (cannabinoid receptor 1): PMID 21707193, 23142959, 18955347, 23109863, 20026165, 23560193
- COMMD3 (COMM domain containing 3): PMID 22873189, 22980449, 21936751, 21852093, 22626890, 20672450
- CPQ (carboxypeptidase Q): PMID 22236644, 22332877, 22484286, 20189644, 24675031
- CSF2RA (colony stimulating factor 2 receptor subunit alpha): PMID 23433451, 21557731, 23528359, 20813459, 22066694, 24012613
- DDR2 (discoidin domain receptor tyrosine kinase 2): PMID 21924552, 24949570, 22468108, 22187294, 22066694
- EDN1 (endothelin 1): PMID 20628433, 20628433, 20675053, 20675053, 22546226, 22546226
- GCG (glucagon): PMID 20723072, 21917871, 24719110, 24719110, 21325647, 20811039
- GCH1 (GTP cyclohydrolase 1): PMID 20438612, 24527041, 24727340, 22364199, 20973778, 23523991
- GFAP (glial fibrillary acidic protein): PMID 23396227, 19674055, 22439811, 21068718, 22037228, 22607655
- GYPE (glycophorin E (MNS blood group)): PMID 20124398, 20124398, 22275465, 20712564, 20145913, 20145913
- HCRTR1 (hypocretin receptor 1): PMID 22922083, 22590628, 23010422, 23010422, 24970749, 23173601
- HTR4 (5-hydroxytryptamine receptor 4): PMID 21371464, 23606876, 24954075, 23274507, 20621089, 19747496
- IL10 (interleukin 10): PMID 19799935, 19799935, 24148869, 22820166, 22820166, 23988851
- IL1B (interleukin 1 beta): PMID 19799935, 19674055, 22439811, 21392568, 22869199, 19895668
- IL6 (interleukin 6): PMID 24148869, 24555878, 24598860, 23988851, 23316929, 24719521
- INS (insulin): PMID 21640760, 21325647, 22541480, 21934176, 20143290, 20236227
- IRF6 (interferon regulatory factor 6): PMID 22971495, 22724875, 23083095, 24598860, 19548275, 24120988
- ISYNA1 (inositol-3-phosphate synthase 1): PMID 22493895, 22130105, 23389998, 23010365, 20156527, 20605582
- KISS1 (KiSS-1 metastasis suppressor): PMID 25083187, 22182323, 24696695, 24967306, 23348107, 23348107
- KNG1 (kininogen 1): PMID 20036676, 23645463, 23734744, 21233640, 21756899, 21209077
- LDHA (lactate dehydrogenase A): PMID 20450556, 23684444, 22948709, 24781573, 20156527
- MAPK3 (mitogen-activated protein kinase 3): PMID 22129596, 21530534, 24874699, 24874699, 21068718, 21183744
- MMP9 (matrix metallopeptidase 9): PMID 22439811, 22439811, 19548275, 22444868, 22444868, 22444868
- MPO (myeloperoxidase): PMID 24768528, 23988851, 23684444, 21243316, 23734744, 20600830
- MTG1 (mitochondrial ribosome associated GTPase 1): PMID 21102484, 23560193, 21863064, 21762883, 21247980, 23713721
- NONO (non-POU domain containing octamer binding): PMID 20346989, 22922083, 20616513, 20667500, 24970749, 24211689
- NPL (N-acetylneuraminate pyruvate lyase): PMID 21985861, 24250493, 23152154, 22875901, 24695018, 19906886
- OPRD1 (opioid receptor delta 1): PMID 23612435, 21571044, 19954749, 24126707, 22264217, 24815322
- OPRK1 (opioid receptor kappa 1): PMID 23933210, 24144240, 20980951, 23639588, 24815322, 20303944
- OPRL1 (opioid related nociceptin receptor 1): PMID 21671107, 21863064, 21594658, 20237332, 22382076, 21247980
- OPRM1 (opioid receptor mu 1): PMID 24338156, 21996495, 23839282, 24144240, 20577717, 22683223
- OPTN (optineurin): PMID 24648573, 24648573, 20098709, 20098709, 23988851, 23145506
- P2RY2 (purinergic receptor P2Y2): PMID 24933535, 21309590, 21528403, 19969018, 21897636, 22623017
- PENK (proenkephalin): PMID 22082315, 24572785, 19596017, 24727340, 23770261, 23316929
- PNOC (prepronociceptin): PMID 23545207, 20119853, 21671107, 23715695, 20237332, 20237332
- POMC (proopiomelanocortin): PMID 20226840, 21677129, 21513438, 20462709, 23244733, 22210331
- PPT1 (palmitoyl-protein thioesterase 1): PMID 20620120, 20933559, 22563257, 21165326, 21093542, 21547684
- PR@: PMID 23025349, 23206459, 23215628, 20920236, 21937568, 20799006
- PRL (prolactin): PMID 19416483, 21094671, 20616513, 24148869, 24905513, 20708656
- SLC25A20 (solute carrier family 25 member 20): PMID 24567946, 21382441, 21872582, 24675163, 24850983, 23152154
- SLC6A3 (solute carrier family 6 member 3): PMID 22325744, 20385207, 24727340, 20616303, 22701425, 21209211
- SST (somatostatin): PMID 21360300, 21839129, 21871935, 21640760, 22075225, 22483686
- TLR4 (toll like receptor 4): PMID 21757727, 21757727, 23062774, 23062774, 23083095, 23083095
- TNF (tumor necrosis factor): PMID 22971495, 21068718, 21068718, 21392568, 22037228, 22775297
- TP53INP2 (tumor protein p53 inducible nuclear protein 2): PMID 21118955, 24084318, 20562901, 21209077, 23197645
- VTRNA1-1 (vault RNA 1-1): PMID 24850983, 21967232, 20719804, 23791558, 21846999, 20055987

Compound: Naloxone hydrochloride
